# BCL11A (BCL11 transcription factor A)

Organism: Homo sapiens
Source: ChIP-Atlas target genes
Method: ChIP-seq peaks within 5 kb of the transcription start site, averaged over public experiments; at most 1,000 genes are listed

Genes ranked by mean peak score (1000):
DUX4, TFCP2, SPRYD7, ZC2HC1C, ACYP1, MGAT3, NFE2, DIP2A, FADS2, FADS1, TSPAN32, C11orf21, UPF3A, TIPARP, KMT5A, SEPTIN5, GP1BB, KLF15, ZNF221, OR2T1, GPT2, PDIA6, NUDT16, SINHCAF, CEP43,
KLHDC8B, CCDC71, FRG2C, RFX1, PTP4A2, TONSL, DOT1L, FRG2, CA1, ZNF184, MTRNR2L1, MAMDC2, ERLIN2, H3C15, H3C14, H2AC19, H2AC18, ZNF219, RPS29, FOXO3, TMEM253, ASB6, SEMA4B, NADK, MID1IP1,
CD55, STK11IP, AMD1, IGF2BP3, NECTIN2, ESPN, ZSCAN22, DNAJB2, MARCHF2, MTRNR2L2, MSH3, DHFR, ZNF565, ZNF146, REEP4, TIMM17A, GYPA, RPL13A, GYPE, TMEM256, NLGN2, FBXL17, KCTD18, BSG, ARL2BP,
TCAP, PNMT, KMT2B, ZFAND4, MTIF2, SPG11, LOC105372440, ACP4, GTF2F2, LYL1, RAB32, ZNF57, SRD5A3, CLIP2, UBE2D3, U2AF2, NUDT1, MRM2, PGP, BRICD5, PTPN18, B3GAT3, FZD5, USP28, MTRNR2L8,
DECR1, EPC1, UCP2, LGALS3, SLC25A13, GSTA4, CLDN7, TBC1D31, PCCA, TRIP10, GPR108, BCAM, FAM3C, AGPAT3, SUN2, ANKRD27, ACADM, ABCA3, C1orf174, DMTN, CRIP2, IZUMO1, FUT1, FGF21, TPSAB1,
CSNK1A1, ZNF322, CCDC200, GBA1, GXYLT1, TRABD, AP3S2, UQCC5, NT5DC2, NR2F1, SCARF1, TVP23B, CTSZ, HERPUD2, RGPD2, RGPD1, TAGLN2, RILP, TMEM108, WDR89, RNF146, MAK, XRN1, ZBTB4, SLC35G6,
POLR2A, SPATA25, NEURL2, CTSA, ADD1, POLD1, FECH, ZNF77, ZHX1-C8orf76, ZHX1, ZNF274, PRKACA, PROSER1, NHLRC3, MTRNR2L9, CD2BP2, USE1, PLXNB3, LATS1, ZNRF1, SCAP, DENND6A, NR5A1, TPM1, ZNF875,
ABCA7, GATA2, PPP1R15A, TNFRSF6B, SPDEF, RPL29, METTL3, SEC11A, TIGD4, ARFIP1, RMDN2, ARG2, ZSCAN25, ADGRG5, CLIC4, MRPL40, HIRA, AADAT, TAX1BP3, EMC6, CYP1B1, POLDIP3, HDC, GTPBP6, VMAC,
TRAPPC2L, NDUFA11, GALNS, FAABTP, CHD9, MXD1, KIF27, UBE2J1, SQSTM1, PPCDC, MAP3K1, IL12RB1, LOC102724652, CRYAA, USP37, PODNL1, CNOT9, UBE2M, CHMP2A, CAPNS1, SESN1, CEP57L1, GAS2L3, SERTAD1, IBA57,
NDUFAF6, SBF1, ERCC1, TBC1D12, GYPB, BAZ1B, MYEOV, EMILIN2, TGFBR1, NOL4L, HNRNPR, YJU2B, EIF4H, DICER1, DUS1L, DENND6B, SACK1F, FAM161B, COQ6, PRR25, MAPK7, B9D1, RBKS, BABAM2, TPSG1,
TPSB2, SERINC5, ELF1, PAM16, PARP2, EGR2, THOP1, SREBF2, SMIM12, LANCL1, CPS1, MFSD8, ABHD18, MATN1, KIF26A, ATP11A, PDE4C, STRN4, FKRP, NOXO1, GFER, MUC1, IBTK, RNF208, VOPP1,
ZNF696, MS4A1, KSR1, COL23A1, DENND1B, ACY1, VARS1, CKB, ZBTB7B, VEGFA, OXNAD1, DPH3, AGPAT1, HTRA2, DQX1, APOC4, APOC2, TNNI2, RNF213, CRKL, NUDT19, ANXA5, SPN, TP53I3, ARHGEF3,
RGS6, DONSON, SLC66A1, AKR7A2, WDR81, SHISA7, TUBB1, LMNA, HEATR5A, IPCEF1, TOR4A, PER3, NAXD, DNAH14, RGS9BP, SRCAP, LOC730183, SIPA1, ARFGEF2, EGR1, NDUFS6, MRPL36, TMEM216, DCLRE1B, AP4B1,
JUP, DUSP1, DLK2, SPIB, SELPLG, GZF1, PRADC1, CCT7, VPS26C, WDR74, PITPNA, RTN4RL2, CD226, ASL, ZKSCAN8, MTRF1L, MPEG1, SIRT5, MACROH2A1, NPRL3, PLEKHH3, CCR10, SBF2, ADAM17, RAB11B,
MRPL34, AURKAIP1, TMEM50A, ACTB, TLCD1, NEK8, RBM45, PDE11A, RABGAP1L, STYXL1, DYNLRB1, PMS2, AIMP2, ANKRD53, GADD45A, SLC9D1, HECTD4, DCUN1D2, WBP2, F8A3, F8A2, F8A1, F8, USP35, KCTD21,
TBC1D22A, PSMD7, EEF1E1, TBK1, SGTA, CRTC1, AMN1, TMEM229B, CPPED1, SKA3, MRPL57, HOXC6, OXR1, FTCD-AS1, FTCD, MTG1, ZNF672, TPRN, TMEM203, NDOR1, ZNF787, KDM6B, TGM2, POP7, ANK1,
PAK4, EML1, KAZALD1, FAM168B, EIF3J, AP5S1, SH2B3, NDUFS7, ZNF436, LSP1, GPX4, ZNF621, UPF2, MAPKAPK2, EPS15L1, USF2, AIG1, STAT6, PLCL2, DNAAF8, ANKS3, MDM2, PIKFYVE, ESCO1, ALDH3A2,
DRG2, JMJD1C, CCDC126, ACTR3, UPP1, TRMT2A, RANBP1, STAM2, KRT19, HERC1, STK11, SYNPO, PSENEN, LNPEP, H3C13, H2BC18, PGBDF, SPATA9, RHOBTB3, ACBD5, DNAJC5B, ASXL1, FRMD4A, CCNI, SH3GLB1,
SLC4A1, TRAPPC8, STIP1, TSPAN14, TBC1D4, MSL2, CAP1, H2AB3, H2AB2, H2AB1, ARNT, SZT2, MED8, SLC16A3, SNX24, RHOF, MSMP, RELT, ANAPC15, NOP14, GRK4, TPR, ODR4, RNF130, SMIM1,
SYCP2L, PCOLCE, MACC1, GAS2L1, NFE2L2, SKIDA1, LYN, MAN2A2, AFF3, UBFD1, EARS2, HOXC4, ARHGEF1, PCCB, DNAJC11, UGGT2, MAD1L1, SYNCRIP, PLK3, RPLP2, PIDD1, ZNF56P, ANXA4, AAK1, TMEM116,
ERP29, REST, SIK3, DGAT2, BCAT1, MAN1A1, HSPA4L, H1-5, ASB2, SLF2, MTRNR2L10, NSUN5, MSRB1, TCF3, IRF5, MTRNR2L6, MTHFR, CD37, RIOK3, NT5C1A, ZFAND3, SRF, TIAL1, PA2G4, GMNN,
CCL3, ZC3HAV1, SCAMP2, FUCA2, ARHGAP45, TMEM267, MTHFD1, GPR132, LTV1, IL33R, APRT, H4C13, H3C11, TRAPPC10, RGP1, GBA2, SKIC2, NELFE, TLN2, ABHD8, APPL2, TKT, MED31, C17orf100, TACSTD2,
SECISBP2, GAMT, MRPL38, JUNB, FXYD2, FN3K, CSPP1, COPS5, BIRC3, SPPL2A, TP73, SRM, OVOL1, PLVAP, TRAF7, CLCN3, DCAKD, PEX2, BCAR1, FCRL4, TMEM86B, CIC, DTD2, ATF3, IL16,
ATP6V0C, RAB6B, RAB5IF, DEPDC1, SMG6, DTHD1, SSNA1, ANAPC2, ZNF554, ESR1, RPL26, TFB2M, NOS1AP, CNST, F2RL3, ENTPD1, TBC1D5, NPIPB9, NDUFV3, ASIC4, TJP2, SLC41A3, RFC5, SGK1, PHF19,
CNOT3, GGCT, ZNF83, SYNE1, MARCHF7, ZNF497, ZNF593, PCGF3, C1orf232, MAP3K7CL, AGAP3, ZFP1, DPH1, TMEM242, PIAS3, ADCY7, GSK3A, ZNHIT3, HBG2, HBG1, BHLHE23, MIOS, GRWD1, CCND1, SGMS1,
BANK1, MRNIP, ZFP91, LPXN, ZMYND8, TMEM107, RAC2, NFKBIE, ZNF410, PSMB10, CTRL, YEATS4, TRIM7, SBNO1, LRRFIP2, PLEKHA4, ECI1, RAC1, PPM1M, TSHR, DNMT1, FBXO9, CILK1, SNRPA, SBNO2,
ACTMAP, NIPSNAP2, KEAP1, INTS6, CDCA7, SCAND1, PUS1, AGRN, PKM, ERBB3, EDEM1, DPH7, HMCES, KLHL35, ARHGEF7, MESP2, PALM3, CNPY2, CLSPN, FDFT1, AGO3, WBP4, CD209, RUNX1, TAF5,
SLC39A13, TOB1, PLGRKT, PDE4A, SETD6, EPN1, NEU4, ARSB, RARA, APOL1, PDAP1, BUD31, VCF2, GALNTL6, AICDA, MAP3K14, FRK, BLK, SPHK2, RPL18, SACK1E, LATS2, THAP12, MYO16, GVQW3,
FUCA1, VIM, MIDN, SYPL1, MAP1LC3B2, EEF2K, MGAT1, NMT1, GRIK4, GATAD1, PTCH1, TRIM25, PTPN6, CNPY3, C12orf57, PLIN3, TP53INP1, PRKAB2, DNAJB4, CHD1L, ASF1B, TLCD2, RBM47, GDF1, CERS1,
RNF19A, NPIPB8, RAD17, NEK2, LOXL3, SACK1D, DOK1, IL6ST, FNDC3B, ARHGAP11A-SCG5, ARHGAP11A, TSTD3P, TRAF3IP2, ZC3H10, RPL41, IDH2, AP3M2, ABR, RAD23A, TMEM109, PRPF19, CARM1, ZNF592, SHF, ST6GALNAC4,
PLAAT3, ZNF211, GATAD2A, NR2C2, EPB41, NAA38, SNAI3, TAS1R3, PDXK, ORAI1, TEX46, SLC25A6, KDM1A, HTT, UPK3BL1, SPDYE2B, SPDYE2, ACACA, IL6R, ZNF335, RHOG, CBFA2T3, TNXB, CNOT8, FBXO46,
AFF4, ARID3B, IRF2BP1, FRA10AC1, EPHX1, NCAPD2, MRPL51, GCLM, USP39, HNRNPLL, C2orf68, GPR146, BSDC1, LRFN4, DYNLT1, SPIRE2, SNRPD2, RPS16, QPCTL, ANKRD10, TNIP3, ST8SIA1, HIP1, ATL3, ZNF316,
RPRD2, PITPNM2, ELF2, TK1, TMEM151B, TECPR1, MAP3K6, MAP1LC3B, FBXO31, GPR35, FKBP5, TTC38, TMUB1, STX6, PKDREJ, LILRB1, SYBU, SLC4A4, ELK3, DDA1, ZEB1, ID2, MAP2K5, TXNDC9, EIF5B,
SLC46A3, ITPR2, CLINT1, SLC25A15, ENDOU, MXI1, HMOX1, IER3, FLOT1, NUDCD3, ABHD2, MRPL33, PLA2G4C, EFR3A, RPS6KA1, EIF4E, NCF2, ARID1A, IRAG2, TMEM17, CRYM, ZNF562, SIRT4, NPIPB11, SYNE3,
TTLL12, PDLIM7, ZGPAT, SLC39A7, RXRB, ARFRP1, ALDH3B1, WDR11, TRIM38, FILIP1L, CD200R1, RIN1, CLTA, ADAP1, TTLL3, TMEM131, LAMP1, OCEL1, TOMM22, TMEM38A, SMIM7, RAPGEF5, NARF, SUPV3L1, NT5DC3,
KGD4, HLCS, TMOD1, AP5B1, MICU2, GRAMD1A, SETX, FAM86B1, DNAJC18, MEF2A, ZP3, TAGAP, RXFP4, NPIPB6, TMEM243, SHROOM1, S1PR2, HSD17B8, FAM110D, TRIM13, TOB2, PDE4B, MAD2L1BP, LRRK2, GTPBP2,
EIF1, SSBP4, PFKFB3, ZNF575, IQCH, DENND4A, AAGAB, MSGN1, RABGGTA, UGT8, LDLR, CLK1, BHLHE40, SUOX, NPHP1, MBD6, DDIT3, DARS1, SLC36A1, RNASE6, RHEX, SEC63, HPCAL1, EXD1, CTSL,
CHP1, KIFC1, SLC6A9, GDF15, FBXW11, ATP5F1D, ZNF706, XYLB, SYK, NUBP1, SMARCAL1, SLC29A1, PHACTR4, S100A2, IL17F, UBP1, MATR3, ADNP, SRP68, GALR2, SKIL, MON1A, MEF2C, ZNF121, SREBF1,
PER2, KLHL29, DSG2, ZNF239, LRRC56, KRAS, HRAS, BCL3, TAF9, OR2T7, LDHD, AK6, THEMIS2, ORAI3, FAM234A, EIF2AK3, CPQ, APOE, PISD, ETV5, CNEP1R1, CCDC107, SDHAF1, REEP3, KCNK2,
UNC50, RNF167, DGAT1, COA5, MCM9, WDR13, RTL8C, GNE, TAS1R1, SLC43A3, NOL9, CTCF, SCAND3, SLC35H1, ERO1B, ZNF48, UPK3BL2, TTC39C, TBC1D9, SPDYE1, ITGB1, EPYC, SLX1B, SLX1A, BOLA2B
